# Slowed Saccades

Organism: Homo sapiens
Source: Harmonizome dataset DisGeNET Gene-Phenotype Associations
Set type: phenotype
Association: gene-phenotype associations curated from genetic association studies
Measurement: genetic association by data aggregation from genome-wide association and other genetic association studies

Genes (27):
- AFG3L2 (AFG3 like matrix AAA peptidase subunit 2)
- AGTPBP1 (ATP/GTP binding carboxypeptidase 1)
- ALS2 (alsin Rho guanine nucleotide exchange factor ALS2)
- ATP13A2 (ATPase cation transporting 13A2)
- ATP2B3 (ATPase plasma membrane Ca2+ transporting 3)
- ATXN1 (ataxin 1)
- ATXN2 (ataxin 2)
- ATXN7 (ataxin 7)
- ATXN8 (ataxin 8)
- CHP1 (calcineurin like EF-hand protein 1)
- DARS2 (aspartyl-tRNA synthetase 2, mitochondrial)
- ELOVL5 (ELOVL fatty acid elongase 5)
- FBXO7 (F-box protein 7)
- GJC2 (gap junction protein gamma 2)
- MAPT (microtubule associated protein tau)
- MRE11 (MRE11 double strand break repair nuclease)
- NOP56 (NOP56 ribonucleoprotein)
- PDYN (prodynorphin)
- PEX2 (peroxisomal biogenesis factor 2)
- PIK3R5 (phosphoinositide-3-kinase regulatory subunit 5)
- PLD3 (phospholipase D family member 3)
- PRNP (prion protein (Kanno blood group))
- SNCA (synuclein alpha)
- TMEM240 (transmembrane protein 240)
- TTN (titin)
- VAMP1 (vesicle associated membrane protein 1)
- XPA (XPA, DNA damage recognition and repair factor)

Link: https://www.disgenet.org/browser/0/1/0/C1321329
